Organism: Rattus norvegicus
Source: Gene Ontology annotations
Aspect: biological process
Evidence codes: IEA electronic annotation; ISO sequence orthology

Genes annotated directly (3):
- Lats1 (large tumor suppressor kinase 1): acts upstream of or within, ISO | involved in, IEA
- Lats2 (large tumor suppressor kinase 2): acts upstream of or within, ISO | involved in, IEA
- Prdm14 (PR/SET domain 14): acts upstream of or within, ISO

GO term: inner cell mass cell fate commitment
The cell fate commitment of precursor cells that will become inner cell mass cells.
Identifier: GO:0001827
Parent terms: is a cell fate commitment; part of inner cell mass cell differentiation
